Disease: orofaciodigital syndrome IX
Species: Homo sapiens
Database: GenCC gene-disease validity submissions
Identifier: MONDO:0009795

Genes (1):
- TBC1D32 (TBC1 domain family member 32): limited (unknown, Labcorp Genetics (formerly Invitae)) PMID:15971254 PMID:20159594; strong (autosomal recessive, PanelApp Australia) PMID:24285566 PMID:31130284; supportive (autosomal recessive, Orphanet) PMID:32060556
